GeneRIF Biological Term Annotations
Organism: Homo sapiens
Source: Harmonizome
Statements describing functions of genes distilled from biomedical publications

## hypogonadotrophic
Genes: CHD7, FGFR1, GNRHR, HS6ST1, INHBB, SOX2

## muca
Genes: TLR2, TLR5

## e239a
Genes: SMAD3, SMAD4

## mir19ab
Genes: MIR19A, TLR2

## t158a
Genes: KCNJ5, SOS1

## tmem214
transmembrane protein 214.  (NCBI Entrez Gene Database, 54867)
Genes: CASP4, TMEM214

## polyendocrinopathy
Genes: AIRE, CD226, FOXP3, LRBA

## amebiasis
A parasitic protozoa infectious disease that involves infection caused by the amoeba Entamoeba histolytica. Amebic invasion of the intestinal lining causes dysentery, colitis or diarrhea. The infection can also spread through the blood to the liver and, rarely, to the lungs, brain or other organs. (Human Disease Ontology, DOID_9181)
Genes: ITGAV, ITGB3, NOX1, REG1A, REG1B

## tal
Genes: AVPR2, LRSAM1, TALDO1, TSG101

## diphthamide
A quaternary ammonium ion that is the derivative of L-histidine having a 4-amino-4-oxo-3-(trimethylammonio)butyl group at the 2-position of the imidazole ring. (Chemical Entities of Biological Interest Ontology, CHEBI_15949)
Genes: DNAJC24, DPH5, DPH6

## sce
Genes: ATM, BLM, CLDN18, FANCC, FANCD2

## ppiases
Genes: PPIL1, PTPA, SNW1

## amsacrine
Genes: MMP2, MMP9

## win
Genes: HSPA5, PAWR, TNF

## dock2elmo1
Genes: DOCK2, ELMO1, RAC1

## cgp
Genes: MMP2, MMP9, WWOX

## sulfasalazine
An azobenzene consisting of diphenyldiazene having a carboxy substituent at the 4-position, a hydroxy substituent at the 3-position and a 2-pyridylaminosulphonyl substituent at the 4'-position. (Chemical Entities of Biological Interest Ontology, CHEBI_9334)
Genes: ABCC2, ABCG2, MTHFR

## scd153
Genes: CASP8, CASP9, FASLG, TNFSF8

## s111
Genes: BAD, PAK1, RAF1, TPP1

## szs
Genes: CD40LG, FASLG, TNF, TNFRSF10B, TNFSF10

## glomerulonephritides
Genes: BDKRB1, USP2

## dysarthria
Dysarthric speech is a general description referring to a neurological speech disorder characterized by poor articulation. Depending on the involved neurological structures, dysarthria may be further classified as spastic, flaccid, ataxic, hyperkinetic and hypokinetic, or mixed. (Human Phenotype Ontology, HP_0001260)
Genes: GJB1, ITPR1, PANK2, POLG, PSEN1

## yopj
Genes: IKBKB, IRF3, MAP2K6, MAP3K7

## phlebitis
A vein disease that is characterized by inflammation of a vein. (Human Disease Ontology, DOID_864)
Genes: CCL1, CCR8

## t654i
Genes: DDR2, NF1

## labialis
Genes: C21orf91, TLR3

## citric
Genes: GCG, SLC25A1

## terbutaline
A member of the class of phenylethanolamines that is catechol substuted at position 5 by a 2-(tert-butylamino)-1-hydroxyethyl group. (Chemical Entities of Biological Interest Ontology, CHEBI_9449)
Genes: ADRB2, BCHE, SCGB1A1

## mir220b
Genes: AIRE, ZEB2

## axh
Genes: ATXN1, HBP1

